Organism: Homo sapiens
Source: CellMarker 2.0
Tissue: Undefined
Condition: Lymphoma

Marker genes (4):
- mTORC1: experiment (PMID 34001881)
- BCR (BCR activator of RhoGEF and GTPase): experiment (PMID 34001881)
- OXPHOS: experiment (PMID 34001881)
- MYC (MYC proto-oncogene, bHLH transcription factor): experiment (PMID 34001881)

Cell type: Mantle cell lymphoma (MCL) cell, Undefined, Lymphoma
Papers: Longitudinal single-cell profiling reveals molecular heterogeneity and tumor-immune evolution in refractory mantle cell lymphoma. Nature communications 2021 (PMID 34001881)
